Gene list: Nyctalopia
Species: Homo sapiens
Database: Enrichr library GeDiPNet 2023
Set type: genes associated with a disease
Resource: http://gedipnet.bicnirrh.res.in/

Genes (158):
EFEMP1 MT-TS2 HARS1 PDZD7 MT-ND4 MYO7A COG4 RBP3 PEX7 ATF6 RIMS1 MAK PCDH15 CNGB3 CRX RPGR MT-CO1 ELOVL4 IMPDH1 USH2A ZNF408 UNC119 SLC24A1 PDE6B USH1C
PRPF4 MT-TQ MFRP MFN2 PCYT1A CA4 CEP78 HADHA ADGRV1 GNB3 SLC7A14 SNRNP200 CDH23 RLBP1 SAG MVK RAX2 RPGRIP1 PDE6A RHO CDHR1 MT-TF ARSG MT-TS1 MT-CO3
TTPA MT-TH TTC8 CRB1 DRAM2 OPN1MW GRK1 PEX16 PCARE BBS4 ARL3 HGSNAT PHYH PEX11B USH1G TTLL5 PEX13 MT-CO2 CABP4 RPE65 LRIT3 VPS13B PEX5 CNGA3 CIB2
OAT FLVCR1 PDE6H CNGA1 TRPM1 ZNF513 PEX3 MERTK ADAM9 AGBL5 CACNA2D4 PITPNM3 WFS1 ARHGEF18 ABCA4 HSD3B7 PEX26 NR2E3 PEX19 AP3D1 SEMA4A GUCY2D GUCA1A CACNA1F RP2
CHN1 RP1 MT-TW KCNV2 IMPG2 OPN1LW ARL6 GNAT1 PEX2 GGCX CLRN1 PDE6G PEX1 NMNAT1 CNNM4 AIPL1 BBS10 CFAP418 ROM1 RAB28 CFAP410 LRAT MT-TL1 EYS PEX14
TULP1 GPR179 PRPF8 POC1B PEX12 POMGNT1 PEX6 TRNT1 PRPF31 PEX10 FSCN2 NRL RP9 PROM1 CWC27 BBS2 BBS12 HBB PRPF3 REEP6 MT-ND5 GRM6 PRPH2 CHM BEST1
HK1 NYX CNGB1 MT-ND1 MT-ND6 KCNJ13 FAM161A WHRN
